# gestation

Organism: Homo sapiens
Source: Harmonizome dataset GeneRIF Biological Term Annotations
Set type: biological term
Association: gene-biological term associations from literature-supported statements describing functions of genes
Measurement: association by literature curation

The set of physiological processes that allow an embryo or foetus to develop within the body of a female animal. It covers the time from fertilization of a female ovum by a male spermatozoon until birth. (Gene Ontology, GO_0007565)

Genes (155):
ABCA1, ABCB1, ABCC1, ABCG2, ADAM12, ADIPOQ, AGTR1, ANG, ANGPT1, ANGPT2, ANXA5, APLNR, APOA5, AQP1, ARSA, BIRC5, BSG, C3, CALR, CAV1, CD34, CD72, CDH2, CFB, CMA1,
CPB2, CRH, CRHBP, CRHR2, CRP, CSF1, CTNNB1, CXCL12, CXCL8, CXCR1, CXCR4, CYP19A1, EGFL7, ENG, EPO, F2, F5, F8, FCGR1A, FCGR2B, FGF18, FGF2, FGF23, FLT1, FOS,
GCG, GDF15, GH2, GRIN3A, GSTT1, H19, HLA-DRB1, HSD11B1, HSD11B2, HTR2A, HTRA3, IDO1, IFNG, IGF1, IGF2, IGF2R, IGFBP1, IL10, IL1B, IL1RN, IL33, IL33R, IL6, IL6R, INS,
ITGB3, KCNK2, KCNK4, KLRK1, KMO, LEP, LILRB1, LIN28A, MC2R, MGMT, MIF, MMP9, MTHFR, MUC1, NAMPT, NCAM1, NFE2L2, NGFR, NOD1, NOS1, NPPB, NPSR1, NR3C2, NTF4, NTN1,
OPRD1, OPRM1, PAEP, PAPPA, PEG10, PGF, PHF8, PIBF1, PLAC1, PLAGL1, PON1, PON3, PPP1R13L, PROS1, PROZ, PTPRC, RARRES2, REST, RHD, RND1, RND2, RND3, S100A13, S100A4, S100A5,
SEMA4D, SERPINB5, SFTPA1, SLC22A3, SLC2A1, SLC2A3, SLC47A1, SMN1, SRD5A1, SRD5A2, SRY, SSPOP, SST, SUV39H1, SUV39H2, TFF3, TFPI, TMSB10, TNF, TNFRSF1A, TNFRSF8, TNFSF10, UBE2I, UCN, UCP2,
USF1, USF2, VDR, VEGFA, VWF
